Organism: Saccharomyces cerevisiae
Source: YeastEnrichr library GO Molecular Function 2018
Set type: genes annotated to a Gene Ontology molecular function

Genes (22):
- AIM33 (cytochrome-b5 reductase)
- AIM45 (Aim45p)
- BNA4 (kynurenine 3-monooxygenase)
- CBR1 (cytochrome-b5 reductase)
- DLD2 (D-lactate dehydrogenase)
- DLD3 (D-lactate dehydrogenase)
- ERV1 (flavin-linked sulfhydryl oxidase)
- ERV2 (flavin-linked sulfhydryl oxidase)
- GLR1 (glutathione-disulfide reductase GLR1)
- ILV2 (acetolactate synthase catalytic subunit)
- MCR1 (cytochrome-b5 reductase)
- MET10 (sulfite reductase subunit alpha)
- MET12 (methylenetetrahydrofolate reductase (NAD(P)H) MET12)
- MET13 (methylenetetrahydrofolate reductase (NAD(P)H) MET13)
- MTO1 (tRNA modification protein MTO1)
- NCP1 (NADPH--hemoprotein reductase)
- PGA3 (cytochrome-b5 reductase)
- POX1 (acyl-CoA oxidase)
- PUT1 (proline dehydrogenase)
- SDH1 (succinate dehydrogenase flavoprotein subunit SDH1)
- TAH18 (NAPDH-dependent diflavin reductase)
- YHB1 (flavohemoglobin)

Gene set: flavin adenine dinucleotide binding (GO:0050660)
